cell part
Homo sapiens, Harmonizome dataset COMPARTMENTS Curated Protein Localization Evidence Scores

Any constituent part of a cell, the basic structural and functional unit of all organisms. (Gene Ontology, GO_0044464)

Set type: cellular component
Association: protein-cellular component associations by integrating evidence from manual literature curation
Measurement: association by literature curation

Genes (1636):
NSRP1, SPPL3, OPA1, FBL, ITGA8, ITGA1, ITGA2, ITGA3, ITGA4, ITGA5, ITGA6, TRHR, CHST2, CHST5, CHST4, CHST6, ITGAX, BCL2A1, ITGAV, ITGAL, ITGAM, ITGAD, IGF2R, SLC36A1, ART1,
ART3, ART4, CPEB4, CPEB3, CPEB2, ABAT, OPA3, AAAS, SIDT2, ABCE1, PRKAR2A, PRKAR2B, MAGT1, ITGA2B, OR2K2, PHACTR3, VMP1, NR1D2, TIMM44, RAD9A, ERGIC2, B3GAT3, B3GAT2, B3GAT1, CALM2,
CALM3, SPG21, CALM1, GSDMA, GSDMC, DLGAP2, DLGAP5, C19orf12, FBXL14, OIP5, FBXL19, PTPN13, PTPN11, PTPN14, HLA-DQB1, HLA-DQB3, HLA-DQB2, LPAR1, CAMKK2, CHMP7, OR52N4, OR52N5, OR52N2, OR52N1, HOXA13,
HOXA11, HOXA10, TDG, JPT1, ENTPD6, LRRC26, MPDU1, GCNT1, GCNT2, LPCAT4, LPCAT2, LPCAT1, DLEC1, ALPP, PDK3, PDK2, EBP, PDK4, LNPEP, ALPI, SEC61A1, ALPL, PECR, DDIT3, DDIT4,
OR8U3, ATP5F1C, NPC1, RAB3GAP2, RAB3GAP1, DAG1, ETHE1, SGSM3, KDM1A, OR1S1, OR1S2, FCER1G, FCER1A, BTG1, SRD5A3, GGA1, GGA3, GGA2, FHOD1, FHOD3, GJC2, GJC1, PSMB7, PSMB6, PSMB5,
PSMB4, PSMB3, PSMB2, PSMB1, CRIPTO, NPM2, NACC2, NACC1, VPS13A, BEX1, TMEM165, FOXN1, FOXN2, TAP1, TAP2, MACROD2, MACROD1, SELENOF, KRR1, PIMREG, SYCE1, DUX4L6, SLC18A2, SLC18A1, DUX4L9,
PHAX, SUGCT, RAB33B, SLC17A5, SLC17A3, ITCH, CHMP4A, CHMP4B, CHMP4C, ZNF300, STS, HOXB13, PPP3CA, PPP3CB, RPL12, ADRA2C, MTCH1, SYT1, SYT4, FUBP3, FUBP1, SAP30, SYP, SMPD1, SMPD3,
BRIP1, PATL2, ENO1, NPY2R, ENO3, ANKFY1, OBSCN, MCL1, SORBS1, SORBS2, FBXO10, FBXO11, FBXO17, BCLAF1, PLA2G6, PLA2G3, CCDC78, H2BC26, FKBP1A, MAP10, VGF, MAP1S, CCP110, RPL18A, EPB41L1,
EPB41L3, EPB41L5, ACSS2, ACSS1, WNT2, WNT1, AGXT, WNT4, PCNA, ZBTB7B, PCNT, DKK1, ILF3, ILF2, BOK, PPT1, NGLY1, LMX1B, OR6V1, CNR1, OTULIN, TGS1, ANKS1B, ADAM10, ADAM12,
ADAM15, HAGH, G3BP1, OPALIN, NDEL1, SHANK1, PCSK9, PCSK2, PCSK1, PCSK6, PCSK7, PCSK5, SAMSN1, PAXIP1, DCAF1, CDC34, OR2T34, OR2T35, OR2T33, UNKL, CCNA2, DIAPH2, DYNC1I1, VPS28, DYNC1I2,
SKA1, SKA3, SKA2, PPP1R13B, PPP1R13L, OR4A47, ATP7A, ATP7B, MPHOSPH9, MPHOSPH8, MPHOSPH6, MGA, GJB6, ADSS2, GAS2L1, GAS2L3, GAS2L2, JPT2, ZW10, GABBR1, NLGN3, ARHGAP44, NUP107, TNNT1, CDC42EP2,
CDC42EP5, CDC42EP4, ABI2, ABI3, ABI1, TESC, PITPNC1, AOC2, IL26, CLINT1, AHRR, ADCY4, ADCY1, ADCY2, ADCY3, NUCKS1, XRCC3, XRCC2, XRCC5, XRCC4, XRCC6, ELAC2, MACROH2A2, ADCY10, OPN1MW,
KCNA5, OPTN, BHMT, FTL, MCCC1, ACACA, ACACB, BACC1, OR8J3, OR8J1, CYFIP2, LHPP, OR2C3, OR2C1, OR51A2, MRGPRF, MRGPRG, HES1, BCL9, BCL6, BCL3, BCL2, CLMP, MTM1, SERPINB9,
SERPINB8, CSNK1G1, SERPINB2, SERPINB5, SERPINB6, ELP6, ELP5, ELP4, ELP3, ELP2, SPRYD4, KLHDC3, ASXL1, ASXL2, SPATA13, SPATA18, CPLX2, HFE, GPR146, GPR142, GPR143, GPR148, GPR149, HLA-B, CITED1,
DAGLA, DAGLB, HIRA, RIN1, RIN3, WWOX, RIPK3, RIPK2, SRCIN1, MMS19, POU4F1, POU4F3, LINC01547, FBF1, RASA4, RASA1, RASA2, RASA3, ACTN2, ACTN1, BEX3, ACTN4, EZR, AMER1, OR5J2,
GPR152, GPR150, ABLIM1, ABLIM3, ABLIM2, GPR157, RAB6A, RAB6B, RAB6C, DAOA, GDI2, GDI1, TFAP4, SPDL1, SPART, SPTA1, HGSNAT, CRYZL1, SERF2, OR4L1, NAT8, NAT2, NAT1, ADGRL4, ADGRL2,
ADGRL3, KYAT1, COX5A, COX5B, TMEM254, PPFIA4, SLC35F6, SUPV3L1, TSPAN17, EAF1, EAF2, FOXF2, SYNCRIP, TYR, PDXK, ALG2, ALG3, PDXP, RTN1, RDM1, INMT, FECH, ADAP1, ADAP2, KLHL12,
KLHL13, KLHL14, SLN, PHYH, NOTCH4, MEAF6, NOTCH2, NOTCH3, ZNF655, RAPGEF5, RAPGEF6, RAPGEF1, RAPGEF2, POC1A, POC1B, SNRPD3, SNRPD2, SNRPD1, NMBR, IFT43, GLDN, GLDC, PC, GPHRB, GPHRA,
EHMT1, MARK4, MARK1, MARK2, MARK3, IGBP1, TPD52L2, TPD52L1, WDR12, WDR11, WDR19, USP9X, ZFP42, PLOD3, APEH, NKX6-2, KCTD13, CRCP, H6PD, SLC25A31, SLC25A32, TUBA1C, TUBA1B, TUBA1A, POMT1,
AIF1, AGPS, STOM, LGALS12, OR13G1, SSRP1, GPC1, GPC4, MPHOSPH10, NYX, NSD2, NXF2B, ALDH3A2, ALDH3A1, EDC4, ANAPC1, ANAPC2, ANAPC5, ANAPC4, ANAPC7, PSMD14, PSMD11, PSMD10, PSMD13, PSMD12,
NMI, EXOSC10, MOBP, MYLK2, OR10S1, MOB4, EEF1A1, GCHFR, MNDA, CEP43, CALY, CALR, CHPF, DHX29, AGMO, RFFL, ZFHX3, RFC2, RAB27A, RAB27B, LSAMP, CYP2D6, SPRR4, SPRR3, TRIM9,
TRIM8, PFN2, TRIM2, TRIM5, TRIM4, TRIM7, TRIM6, PPA1, NUP62, CSF1R, SIPA1, SSX2IP, PPAN, OR7A5, DCXR, NFYC, NFYB, NFYA, SKIL, CYTH1, GCGR, CYTH3, CYTH2, CYTH4, DPH3,
SPAST, THRB, THRA, TAF4B, DCX, CDH20, FLRT1, FLRT3, FLRT2, TLE5, AEN, PPP6C, CEP128, EIF4EBP3, CEP120, YBEY, SH2D1B, SH2D1A, PDHA2, PDHA1, ERCC6, MRPS17, CKMT2, CD247, FMR1,
LYPD3, CALCOCO1, CALCOCO2, RGS5, RGS6, RGS2, CDK2AP1, MLYCD, CD28, MRPS9, MRPS6, MRPS5, IFI35, CD27, IFI30, CD24, FAT1, LSM6, AKR7A3, OR4F29, OR4F21, H1-6, OR8B2, OR8B3, PLCD3,
OR8B4, PLCD1, H1-3, H1-4, OR8B8, H1-1, H1-5, H1-2, GNMT, CKMT1A, CKMT1B, BCL2L14, BCL2L11, BCL2L13, BCL2L12, GTF2H3, GTF2H2, GTF2H1, GTF2H4, ALDH1B1, SMARCC2, SMARCC1, BLOC1S6, BLOC1S1, NADK2,
OCA2, YBX1, YBX3, STIP1, SDCCAG8, NCOA2, NCOA3, NCOA6, NCOA5, RIF1, STARD3NL, SREK1, ERO1A, CDIP1, GUCY1B2, AP1S1, ERF, ERG, ERH, NSMCE3, NLGN4X, NCR1, IDI1, IDI2, PGR,
TRAIP, UBA52, DND1, OR5B3, OR5B2, BTG3, OR4D1, OR4D2, OR4D5, OR4D6, FANCG, FANCE, FANCC, FANCB, FANCA, HNRNPAB, FANCM, FANCL, CA5B, CA5A, HNRNPA3, HNRNPA1, ADGRD2, ADGRD1, HOXA7,
HOXA6, HOXA5, HOXA4, HOXA3, HOXA2, HOXA1, HOXA9, B9D2, HSPD1, CIAO3, FUT2, ATP10A, ATP10B, ATP10D, KRIT1, TRABD2A, SCRIB, TYMS, WWP2, WWP1, PRTN3, CTSH, CTSK, CTSL, CTSO,
CTSA, CTSB, CTSC, CTSD, CTSE, CTSF, CTSG, CTSZ, CTSS, AMMECR1, EMD, AFF4, AFF3, AFF2, WASHC5, UBA2, UBA1, PWP1, PHF20, RPAIN, PNO1, GPR62, GPR63, GPR61, GPR68,
GNS, RPAP2, JARID2, INSM1, TMEM33, NT5C1A, OR14J1, SDS, ANO10, POGZ, PEX11G, NRCAM, LYN, ACOT11, IP6K3, IP6K2, NR5A1, NACA, GATAD1, PDGFC, TP63, MARS2, CRHBP, FERMT2, CRNKL1,
TPTE2, USP6NL, USP10, USP11, USP16, USP14, USP15, USP18, USP19, UBAC2, SUPT5H, FXR2, CHCHD3, RPL7A, CHCHD6, CHCHD4, OVCA2, ZNF513, HNMT, TMTC2, TSPYL2, VWF, SI, B4GALNT1, NDE1,
NUDC, NRP1, OR1J4, GSTA4, GSTA1, GSTA2, GSTA3, DYNLT3, STRAP, UBL4A, SIGLEC10, KIFC3, DMRT1, EPOR, OR2M2, PLPBP, AGAP2, BASP1, SLC23A2, YWHAQ, YWHAB, YWHAG, FCRL6, FCRLA, FCRLB,
HTR1D, PDCD1LG2, CHST12, ROCK2, AGER, WNK3, PLD6, PLD1, RRP1, SCO1, RRP8, GRIA4, ACSBG2, SCNN1B, SCNN1A, TSLIG3B, CLEC9A, SCUBE3, SCUBE1, ZNF750, SMIM14, HACE1, DBR1, PPIE, PPID,
PPIC, PPIB, PPIA, FGF1, CAMSAP1, DCPS, PTHLH, DCP2, ATF6B, PDE7A, TDP2, PIR, AQP11, AMT, GLRB, RBM27, RBM25, RBM22, EPHA5, EPHA3, EPHA2, EPHA1, CD200R1, ARL1, ARL3,
ARL2, ARL6, RRM2, RRM1, ZC3H12D, TH, TF, MLXIPL, TXNL1, CYP3A5, SRSF11, SRSF10, NECTIN1, ZFYVE21, SULT1E1, TPCN1, BBOX1, ARL13B, TICRR, MC3R, RIPPLY3, SLC4A4, SLC4A1, DCTN2, DCTN3,
DCTN1, DCTN6, DCTN4, DCTN5, RPS4Y1, KNTC1, PLCL2, IGSF3, MOB1B, TRAK1, ITGB1, ITGB3, ITGB2, ITGB5, ITGB4, ITGB7, ITGB8, AICDA, RAN, ALDH5A1, TEFM, IL9R, RNASEH2A, RNASEH2C, RNASEH2B,
MAOB, MAOA, NEIL1, NEIL3, HNRNPR, AHI1, SNCAIP, C1QBP, HNRNPL, TAAR5, TAAR6, TAAR1, TAAR2, TAAR8, RCE1, UVSSA, ABCB7, ABCB6, ABCB5, ABCB4, ABCB9, GOLGB1, PMAIP1, SNRNP200, GADD45A,
GADD45B, GADD45G, KCNV2, ITGA10, ITGA11, CCKBR, MAML2, MAML3, MAML1, HERC1, HERC3, HERC2, SLCO2B1, MKNK2, MKNK1, CD58, LRP2, LRP6, HLA-DOA, HLA-DOB, STIM1, STIM2, ANTXR1, ANTXR2, OR51S1,
C8A, TBCCD1, MAP6, MAP7, MAP4, TEAD3, TEAD2, TEAD1, CAMLG, TEAD4, PTPN22, PTPN23, PLEKHF2, CHIT1, DAAM1, YY1AP1, MAPT, HLA-DQA1, HLA-DQA2, UTS2R, HK2, HK1, MSRA, SUPT4H1, TBX1,
EED, MAPKAPK5, MAPKAPK2, PDHX, PDHB, SAMD8, SAMD9, OR4K13, FAM111A, SGF29, DROSHA, CHRNA4, CHRNA5, CHRNA6, CHRNA7, CHRNA1, CHRNA2, CHRNA3, TTC21B, XBP1, FSHB, FSHR, PEF1, AP5Z1, ARFRP1,
KDM2B, PSMG1, TSLIG2, FOXM1, GDAP2, GDAP1, FAHD1, ILDR1, CDCA2, CDCA7, CDCA8, RSF1, MUC4, SPRED2, RELA, HDGF, PTH2R, KLK5, KLK6, KLK7, KLK8, TRIM6-TRIM34, COPS8, COPS2, COPS3,
COPS6, COPS4, COPS5, MDGA1, FDFT1, CYP27A1, DDRGK1, NOAZFP, TEX10, SLCO1A2, CXADR, CYP24A1, ZNF33A, PATL1, MAD2L2, MAD2L1, GALNS, DYNLL1, DYNLL2, PRDM5, GPS1, GPS2, GLO1, NPY1R, TTC17,
TTC19, SLC31A1, RICTOR, EGR2, EGR1, INF2, ZEB1, OBSL1, KIF16B, CATIP, SFRP1, SFRP4, WAPL, CEMIP, LACRT, AADAC, EPCAM, COL6A1, WBP4, KLK13, KLK11, MORF4, PCM1, MAD2L1P1, LRRK2,
TGFB1I1, MRPL11, MRPL12, MRPL13, MRPL18, MRPL19, KDSR, SNCB, RNF126, RTRAF, NBN, NFKB1, NFKB2, RAB40AL, SIAH1, SIAH2, PHLPP1, P2RX2, P2RX4, RMDN3, CALB1, DENND1A, DIS3, BAP1, SHARPIN,
TUT4, PTGR1, MTUS1, CEP112, ADARB2, BPNT2, ADARB1, CHKA, CHKB, DST, DSP, HOPX, CAPZA1, TRPC4AP, CCDC77, GRIN3A, RGCC, FADD, NFATC2, RPL37A, AP2B1, GFER, CYP26B1, PCDH12, ALKBH8,
VPS53, ALKBH7, ALKBH3, ALKBH1, PVR, THAP1, SNW1, ALPG, NRIP1, VTI1A, VTI1B, CHERP, RBAK, TEKT1, TEKT2, FOS, KIAA0753, SAFB2, SEC14L2, UPF1, UPF2, IL1A, KRT6C, COMT, IL15,
PINX1, VPS26C, AEBP2, LTA4H, OR52L2P, ZDHHC21, ISL1, AKR1B1, MS4A2, DNTT, ZNF148, DSC3, DSC1, MAGOH, SOD2, SOD1, TYSND1, INO80, NUP153, OR2F1, NUP155, MAPK3, MAPK1, BCOR, CREB3L2,
SERPINA2, SERPINA3, SERPINA5, FOXRED2, SYNPO, CTC1, ANP32E, ANP32B, ANP32A, HPSE2, ALMS1, MUC17, MUC16, MUC12, OR52K1, GPR119, CTCF, OR2L3, RASGRP2, RASGRP3, RASGRP1, RASGRP4, HSCB, HCK, ZNF425,
ZNF423, NEDD9, P2RY14, NEDD1, P2RY10, P2RY11, P2RY12, P2RY13, SFR1, RUBCN, DDHD2, OR5W2, RBMY1J, DAB2, RAB5A, RAB5C, RAB5B, RAB29, CSRNP2, COX6C, BUB1, BUB3, NUPR1, ADSS1, NASP,
OGT, TMEM138, FOXE1, FOXE3, SLC35H1, SLC35C1, XG, CRHR1, CDYL, TCP10L, TECPR1, CDY1, COQ4, FCHO2, FCHO1, SKI, CLDND1, GEM, RIC8B, DENND2A, PHF8, PHF6, PHF2, PHF1, RPS26,
RPS27, RPS24, RPS25, RPS23, RPS20, RPS21, RPS28, RPS29, OR1E2, OR1E1, ATRX, CHMP1A, PREP, MIEN1, TMBIM4, TMBIM1, DRD5, DRD3, DRD1, NOSIP, ENTPD4, ENTPD2, SNAPC3, SNAPC2, SNAPC1,
SNAPC5, SNAPC4, PROCR, ODF2, STAMBP, TBXA2R, CNTLN, TMSB4X, SVBP, VHL, CDKN3, UBE2G2, CIAO2B, CEBPZ, SGPL1, APBB1, APBB3, WDR6, WDR5, WDR4, DIAPH1, COX6A1, COX6A2, POU2AF1, XRRA1,
SNX33, CHRAC1, GABRR1, GABRR2, TRIM55, TRIM54, RNASET2, CCNDBP1, NUS1, ATP6V1E1, HSD17B8, PRMT2, HSD17B1, HSD17B4, HSD17B6, HSD17B7, ALDH3B1, ZNF219, PARD3, PSKH1, IL33R, CEP192, TNFRSF21, TNFRSF25, HTATIP2,
SLC29A3, SLC29A2, SLC29A1, SARM1, RFC5, RFC4, RFC1, OR5AK3P, CBX8, CBX7, CBX6, CBX5, CBX4, CBX3, CBX2, CBX1, ACADSB, SHOC2, ERCC8, OR10Z1, ERCC1, ERCC2, ERCC3, ERCC4, ERCC5,
CD244, MRPS16, MRPS15, MRPS14, MRPS12, MRPS10, PFKM, PFKL, PRIMPOL, SNURF, THOP1, CLEC4M, SSR1, SSR2, SSR3, SSR4, CASP8AP2, USB1, POU6F1, B9D1, HM13, PGK1, OXA1L, SLC12A4, DPM3,
DPM2, DPM1, CHURC1, CDH11, CDH13, CDH12, CDH15, CDH19, CDH18, OR4A16, OR4A15, NIPBL, MBP, NPBWR1, CKAP2, HTR1A, CKAP4, CKAP5, BCL2L1, ITSN1, ITSN2, TDP1, FAM193B, TREH, MEFV,
PCMT1, SLAIN2, CPA3, OS9, NPHS2, NPHS1, ARG2, TMEM50B, ABL1, ABL2, TMED7, TMED5, TMED3, TMED2, TMED1, BAIAP2L2, BAIAP2L1, HNRNPU, TMED9, HNRNPK, HNRNPM, HNRNPC, HNRNPD, HNRNPF, TADA1,
TADA3, CD52, CD53, CD55, CD59, SRP54, SLC11A1, KDM8, SRA1, SPATA2, H4C3, H4C2, H4C1, H4C6, H4C5, H4C4, H4C12, H4C11, H4C9, H4C8, H4C13, OR9I1, PTRH2, HIPK2, OR5D18,
GTF3C1, MFSD12, GTF3C5, GTF3C4, OR5D13, OR5D14, OR5D16, GAR1, ATAD1, TCIRG1, FRAT1, MTIF2, FAM20B, AGGF1, EEA1, FXN, AHCTF1, ARL2BP, CHM, RINT1, SH3BGRL, PINK1, CAMTA2, CAMTA1, NPFFR2,
NPFFR1, RPS6KB1, TRADD, RPS6KB2, ISY1, F2RL3, F2RL2, F2RL1, XAB2, ST6GAL1, NPTN, ERO1B, SULT2A1, DCAF7, DCAF6, DCAF5, DCAF4, DCAF8, POLR3F, POLR3G, POLR3D, POLR3E, POLR3B, POLR3C, POLR3A,
POLR3H, HOXD8, HOXD9, HOXD4, HOXD1, HOXD3, MTPAP, FBP2, FOXJ2, LARGE1, CDK11A, SCRN1, TNP2, TNP1, NPBWR2, RBCK1, SLC52A1, SLC52A3, SLC52A2, PACC1, SLC6A16, HMGCS1, HMGCS2, OR2AK2, CALHM1,
HPN, FBP1, DELE1, DVL2, KRAS, URI1, EEF1G, ADAM9, RPL8, RPL9, RPL6, RPL4, RPL5, RPL3, FEN1, SCX, ERMAP, TROAP, SLC32A1, ITM2C, KLHL42, PAXBP1, RPL7, APAF1, OR1M1,
BRWD1, PRM1, PRM2, ACVR1, HOOK2, HOOK3, HOOK1, MIEF1, MIEF2, TBC1D10C, TBC1D10A, BPIFB3, CAMK2D, CAMK2G, CAMK2B, ENOX2, WDR41, WDR44, WDR48, JAK2, JAK1, NMRAL1, PRKDC, ACO1, MKRN2,
TMEM67, SLC7A9, MCAM, MCAT, EMX1, PRKD1, PRKD2, PHETA2, PHETA1, ITM2B, KLHL41, KLF6, KLF4, KLF1, KLF9, TWNK, REST, POU1F1, PHF21A, VPS25, MAP3K10, ZNF540, RARA, RARB, JAKMIP1,
NMT2, PTGES3, PTGES2, SYF2, CCAR2, PTPRCAP, MRPS18A, MRPS18B, MRPS18C, MTREX, VPS52, DNAJC13, DNAJC10, EPRS1, DNAJC19, EDF1, SCML2, NRM, NRL, NUP214, TPGS1, KIAA0319L, EVX1, EVX2, DUOX1,
ECH1, HARS1, RAB22A, SALL4, SALL1, CYP1A1, CYP1A2, FIS1, ZMIZ2, OR5H15, OR5H14
